# Signaling by NOTCH2

Organism: Homo sapiens
Source: Enrichr library BioPlanet 2019
Set type: genes taking part in a curated pathway
Resource: https://tripod.nih.gov/bioplanet/

Genes (14):
ADAM10, APH1A, APH1B, DLL1, DLL4, JAG1, JAG2, NCSTN, NOTCH2, NOTCH3, NOTCH4, PSEN1, PSEN2, PSENEN
